# membrane repolarization during atrial cardiac muscle cell action potential

Organism: Macaca mulatta
Source: Gene Ontology annotations
Aspect: biological process
Evidence codes: IEA electronic annotation

The process in which ions are transported across a membrane such that the atrial cardiomyocyte membrane potential changes in the direction from the positive membrane potential at the peak of the action potential towards the negative resting potential.

Genes annotated directly (3):
- KCNJ5 (potassium inwardly rectifying channel subfamily J member 5): involved in, IEA
- KCNQ1 (potassium voltage-gated channel subfamily Q member 1): involved in, IEA
- KCNA5 (potassium voltage-gated channel subfamily A member 5): involved in, IEA

Identifier: GO:0098914
Parent terms: is a membrane repolarization during cardiac muscle cell action potential; is a atrial cardiac muscle cell membrane repolarization; part of atrial cardiac muscle cell action potential
